# polytene chromosome interband

Organism: Drosophila melanogaster
Source: Gene Ontology annotations
Aspect: cellular component
Evidence codes: IDA direct assay; IEA electronic annotation

A stretch of less tightly packed chromatin along the polytene chromosome, found between bands.

Genes annotated directly (42):
- Ndf (Nucleosome-destabilizing factor): located in, IDA PMID:23295261
- Nlp (Nucleoplasmin): colocalizes with, IDA PMID:23341925
- ADD1 (ADD domain-containing protein 1): located in, IDA PMID:25437195
- Spt5 (Spt5): located in, IDA PMID:11040216; IDA PMID:12782658
- JIL-1 (JIL-1 kinase): located in, IDA PMID:10445035
- Hsp83 (Heat shock protein 83): located in, IDA PMID:19144915
- HP1c (Heterochromatin Protein 1c): located in, IDA PMID:18981478; IDA PMID:19352434
- moi (modigliani): located in, IDA PMID:19240120
- Utx (Utx histone demethylase): located in, IDA PMID:18039863
- dre4 (dre4): colocalizes with, IDA PMID:20889714
- nsl1 (non-specific lethal 1): located in, IDA PMID:20620954
- tHMG1 (testis-enriched HMG-box-containing protein 1): located in, IDA PMID:25464903
- Tip60 (Tat interactive protein 60kDa): located in, IDA PMID:19949809; IEA
- MBD-R2 (MBD-R2): located in, IDA PMID:20620954
- Xpd (Xeroderma pigmentosum D): located in, IDA PMID:10198066
- Gug (Grunge): located in, IDA PMID:18451879
- Adf1 (Adh transcription factor 1): located in, IDA PMID:19697145
- z (zeste): located in, IDA PMID:2853686
- woc (without children): located in, IDA PMID:19352434
- mof (males absent on the first): located in, IDA PMID:20620954; IEA
- Chro (Chromator): located in, IDA PMID:17540360; IDA PMID:22203189
- vtd (verthandi): located in, IDA PMID:18267092
- Mlf (Myelodysplasia/myeloid leukemia factor): located in, IDA PMID:14622141
- Sry-delta (Serendipity delta): located in, IDA PMID:2081456
- Spt6 (Spt6): located in, IDA PMID:11040216
- G9a (G9a): located in, IDA PMID:18451879
- spt4 (spt4): located in, IDA PMID:12782658
- BEAF-32 (Boundary element-associated factor of 32kD): located in, IDA PMID:19697145
- Ssrp (Structure specific recognition protein): colocalizes with, IDA PMID:20889714
- Su(var)205 (Suppressor of variegation 205): colocalizes with, IDA PMID:20889714
- Polr2D (RNA polymerase II subunit D): located in, IDA PMID:19921261
- Marcal1 (Marcal1): located in, IDA PMID:22378147
- HDAC1 (Histone deacetylase 1): located in, IDA PMID:18451879
- dany (distal antenna-young): located in, IDA PMID:27436041
- REG (Proteasome regulator gamma): located in, IDA PMID:18716797
- Asciz (ASCIZ zinc finger protein): located in, IDA PMID:27861562
- tHMG2 (testis-enriched HMG-box-containing protein 2): located in, IDA PMID:25464903
- TH1 (TH1): located in, IDA PMID:12782658
- Chd1 (Chromodomain-helicase-DNA-binding protein 1): located in, IDA PMID:8692958
- Sry-beta (Serendipity beta): located in, IDA PMID:2081456
- Rcd5 (Reduction in Cnn dots 5): located in, IDA PMID:20620954
- lawc (leg arista wing complex): located in, IDA PMID:18716797

Identifier: GO:0005705
Parent terms: is a chromosomal region; part of polytene chromosome
